GO term: serine protease inhibitor complex
Species: Macaca mulatta
Database: Gene Ontology annotations
Description: A heterodimeric protein complex that contains a serine protease inhibitor and a protease; formation of the complex inhibits serine protease activity.
Identifier: GO:0097180
Synonyms: serine-type endopeptidase inhibitor complex; serpin complex
Parent terms: is a protease inhibitor complex
Aspect: cellular component
Evidence codes: IEA electronic annotation

Genes annotated directly: part of, IEA (4):
PLAT, PLAU, SERPINB6, SERPINE1
